Organism: Homo sapiens
Source: miEAA, NPInter mature

microRNAs (109):
hsa-miR-106a-3p, hsa-miR-106b-3p, hsa-miR-10a-3p, hsa-miR-10b-3p, hsa-miR-1251-5p, hsa-miR-129-5p, hsa-miR-130a-3p, hsa-miR-135b-5p, hsa-miR-136-3p, hsa-miR-139-3p, hsa-miR-140-3p, hsa-miR-141-3p, hsa-miR-142-3p, hsa-miR-144-3p, hsa-miR-152-3p, hsa-miR-181b-3p, hsa-miR-185-3p, hsa-miR-186-3p, hsa-miR-18a-3p, hsa-miR-18b-5p, hsa-miR-190a-5p, hsa-miR-190b-5p, hsa-miR-196b-3p, hsa-miR-19b-1-5p, hsa-miR-200a-5p,
hsa-miR-200b-5p, hsa-miR-200c-3p, hsa-miR-205-5p, hsa-miR-20b-3p, hsa-miR-21-3p, hsa-miR-217-5p, hsa-miR-218-1-3p, hsa-miR-22-3p, hsa-miR-25-3p, hsa-miR-28-3p, hsa-miR-29a-5p, hsa-miR-29b-2-5p, hsa-miR-300, hsa-miR-301a-3p, hsa-miR-301b-3p, hsa-miR-302a-3p, hsa-miR-302b-3p, hsa-miR-302d-3p, hsa-miR-30b-3p, hsa-miR-30d-3p, hsa-miR-30e-3p, hsa-miR-3139, hsa-miR-3167, hsa-miR-323a-3p, hsa-miR-329-3p,
hsa-miR-330-3p, hsa-miR-335-3p, hsa-miR-338-3p, hsa-miR-33a-3p, hsa-miR-33b-3p, hsa-miR-340-5p, hsa-miR-34c-5p, hsa-miR-3529-5p, hsa-miR-362-5p, hsa-miR-363-5p, hsa-miR-365a-3p, hsa-miR-365b-3p, hsa-miR-367-3p, hsa-miR-369-3p, hsa-miR-370-3p, hsa-miR-371a-3p, hsa-miR-372-3p, hsa-miR-374a-3p, hsa-miR-374b-3p, hsa-miR-374c-5p, hsa-miR-376c-3p, hsa-miR-377-3p, hsa-miR-379-3p, hsa-miR-381-3p, hsa-miR-382-5p,
hsa-miR-409-5p, hsa-miR-410-3p, hsa-miR-424-5p, hsa-miR-4262, hsa-miR-429, hsa-miR-454-3p, hsa-miR-455-3p, hsa-miR-4644, hsa-miR-4735-5p, hsa-miR-485-3p, hsa-miR-488-3p, hsa-miR-493-5p, hsa-miR-494-3p, hsa-miR-495-3p, hsa-miR-501-3p, hsa-miR-502-5p, hsa-miR-519d-3p, hsa-miR-526b-3p, hsa-miR-539-3p, hsa-miR-543, hsa-miR-5590-3p, hsa-miR-5688, hsa-miR-582-3p, hsa-miR-590-3p, hsa-miR-655-3p,
hsa-miR-665, hsa-miR-6835-3p, hsa-miR-708-3p, hsa-miR-758-3p, hsa-miR-876-5p, hsa-miR-9-5p, hsa-miR-92a-1-5p, hsa-miR-92b-3p, hsa-miR-93-3p

microRNA set: NONHSAG017075
